Organism: Staphylococcus aureus USA300
Source: iModulonDB, dataset staph_precise
Method: independent component analysis of an RNA expression compendium

Member genes:
- ba_1500 (USA300HOU_RS01085): peptidase M23 [Cell wall/membrane/envelope biogenesis]
- USA300HOU_RS03030: protein VraX
- USA300HOU_RS03440: membrane protein
- iraE (USA300HOU_RS05290): hypothetical protein [Function unknown]
- USA300HOU_RS07135: protein msa
- msrA (USA300HOU_RS07280): peptide-methionine (S)-S-oxide reductase [Post-translational modification, protein turnover, and chaperones]
- USA300HOU_RS08780: DUF4930 domain-containing protein
- prsA (USA300HOU_RS09835): foldase [Post-translational modification, protein turnover, and chaperones]
- mgT (USA300HOU_RS10170): monofunctional glycosyltransferase [Cell wall/membrane/envelope biogenesis]
- vraR (USA300HOU_RS10220): DNA-binding response regulator [Signal transduction mechanisms]
- vraS (USA300HOU_RS10225): two-component sensor histidine kinase [Signal transduction mechanisms]
- yvqF (USA300HOU_RS10230): transporter [Function unknown]
- USA300HOU_RS10235: hypothetical protein
- USA300HOU_RS10295: hypothetical protein [Function unknown]
- mtlA (USA300HOU_RS11630): PTS mannitol transporter subunit IICB [Carbohydrate transport and metabolism]
- USA300HOU_RS11955: toxin
- brpA (USA300HOU_RS12505): transcriptional regulator [Transcription]
- USA300HOU_RS12570: hypothetical protein
- glxK (USA300HOU_RS13175): glycerate kinase [Carbohydrate transport and metabolism]
- USA300HOU_RS13180: membrane protein
- USA300HOU_RS13875: hypothetical protein
- drp35 (USA300HOU_RS14590): lactonase [Inorganic ion transport and metabolism]
- vraE (USA300HOU_RS14655): bacitracin ABC transporter permease [Defense mechanisms]

iModulon: component 22 iModulon
Function: Cell Wall Biosynthesis
Category: Structural Components
Overlap with the known regulon: precision 65%, recall 33%
